Organism: Danio rerio
Source: FishEnrichr library GO Cellular Component 2018
Set type: genes annotated to a Gene Ontology cellular component

Genes (38):
- slc25a46 (solute carrier family 25 member 46)
- bokb (BCL2 family apoptosis regulator BOK b)
- pebp1 (phosphatidylethanolamine binding protein 1)
- marchf5l (membrane-associated ring finger (C3HC4) 5, like)
- mfn1a (mitofusin 1a)
- tspo (translocator protein)
- mfn2 (mitofusin 2)
- kmo (kynurenine 3-monooxygenase)
- mfn1b (mitofusin 1b)
- dnm1l (dynamin 1L)
- zgc:73226 (zgc:73226)
- bnip4 (BCL2 interacting protein 4)
- bcl2l16 (BCL2 like 16)
- bcl2b (BCL2 apoptosis regulator b)
- fis1 (fission, mitochondrial 1)
- bnip3 (BCL2 interacting protein 3)
- lpin1a (lipin 1a)
- spata18 (spermatogenesis associated 18)
- rtn4ip1 (reticulon 4 interacting protein 1)
- bcl2l1 (BCL2 like 1)
- mief1 (mitochondrial elongation factor 1)
- agpat4 (1-acylglycerol-3-phosphate O-acyltransferase 4 (lysophosphatidic acid acyltransferase, delta))
- tigara (TP53 induced glycolysis regulatory phosphatase a)
- baxb (BCL2 associated X, apoptosis regulator b)
- zgc:153993 (zgc:153993)
- usp30 (ubiquitin specific peptidase 30)
- pld6 (phospholipase D family, member 6)
- cisd2 (CDGSH iron sulfur domain 2)
- mcl1b (MCL1 apoptosis regulator, BCL2 family member b)
- tigarb (TP53 induced glycolysis regulatory phosphatase b)
- mcl1a (MCL1 apoptosis regulator, BCL2 family member a)
- si:ch73-21k16
- baxa (BCL2 associated X, apoptosis regulator a)
- bnip3lb (BCL2 interacting protein 3 like b)
- boka (BCL2 family apoptosis regulator BOK a)
- bnip3la (BCL2 interacting protein 3 like a)
- bcl2a (BCL2 apoptosis regulator a)
- bcl2l10 (BCL2 like 10)

Gene list: mitochondrial outer membrane (GO:0005741)
